Disease: colon signet ring adenocarcinoma
Species: Homo sapiens
Database: Alliance of Genome Resources disease annotations
Identifier: DOID:3033
Synonyms: colonic signet ring adenocarcinoma
Parent terms: is a colon adenocarcinoma; is a signet ring cell adenocarcinoma
Evidence codes: IEP expression pattern

Associated genes (1):
- RUNX1 (RUNX family transcription factor 1): marker, IEP PMID:29747153
